Organism: Homo sapiens
Source: DGIdb

Targets (15):
- CYP1A2 (cytochrome P450 family 1 subfamily A member 2): DTC, NCI
- SAA1 (serum amyloid A1): NCI
- ALB (albumin): NCI
- PTGS2 (prostaglandin-endoperoxide synthase 2): inhibitor; ChEMBL, GuideToPharmacology, PharmGKB, TEND, TTD, TdgClinicalTrial
- PTGS1 (prostaglandin-endoperoxide synthase 1): inhibitor; ChEMBL, GuideToPharmacology, TEND, TdgClinicalTrial
- ABCB1 (ATP binding cassette subfamily B member 1): PharmGKB
- CYP2C9 (cytochrome P450 family 2 subfamily C member 9): DTC, NCI
- TARDBP (TAR DNA binding protein): DTC
- CXCL8 (C-X-C motif chemokine ligand 8): NCI
- PLAT (plasminogen activator, tissue type): NCI
- CBX1 (chromobox 1): DTC
- HTR1A (5-hydroxytryptamine receptor 1A): TTD
- CYP2D6 (cytochrome P450 family 2 subfamily D member 6 (gene/pseudogene)): DTC
- CYP2C19 (cytochrome P450 family 2 subfamily C member 19): DTC
- CYP3A4 (cytochrome P450 family 3 subfamily A member 4): DTC

Compound: NAPROXEN SODIUM
